hedgehog family protein binding
Danio rerio, Gene Ontology annotations

Binding to a member of the hedgehog protein family, signaling proteins involved in development.

Identifier: GO:0097108
Parent terms: is a protein binding
Aspect: molecular function
Evidence codes: IBA biological aspect of ancestor

Genes annotated directly (1):
- ptch2 (patched 2): enables, IBA
